# amino(3-chloro-4,5-dihydro-1,2-oxazol-5-yl)acetic acid

Organism: Homo sapiens
Source: DSigDB
Evidence: PubChem bioassay activity

Targets (1):
- CASP1 (caspase 1)
